Organism: Canis lupus familiaris
Source: Gene Ontology annotations
Aspect: cellular component
Evidence codes: IEA electronic annotation

Genes annotated directly (1):
- COL8A1: part of, IEA

GO term: collagen type VIII trimer
A collagen heterotrimer containing type VIII alpha chains; [alpha1(VIII)2]alpha2(VIII) and alpha1(VIII)[alpha2(VIII)]2 trimers have been observed; type VIII collagen triple helices associate to form regular hexagonal nets.
Identifier: GO:0005591
Parent terms: is a network-forming collagen trimer; part of hexagonal collagen network
